PCDHA2
Homo sapiens, Harmonizome dataset Pathway Commons Protein-Protein Interactions

protocadherin alpha 2. This gene is a member of the protocadherin alpha gene cluster, one of three related gene clusters tandemly linked on chromosome five that demonstrate an unusual genomic organization similar to that of B-cell and T-cell receptor gene clusters. The alpha gene cluster is composed of 15 cadherin superfamily genes related to the mouse CNR genes and consists of 13 highly similar and 2 more distantly related coding sequences. The tandem array of 15 N-terminal exons, or variable exons, are followed by downstream C-terminal exons, or constant exons, which are shared by all genes in the cluster. The large, uninterrupted N-terminal exons each encode six cadherin ectodomains while the C-terminal exons encode the cytoplasmic domain. These neural cadherin-like cell adhesion proteins are integral plasma membrane proteins that most likely play a critical role in the establishment and function of specific cell-cell connections in the brain. Alternative splicing has been observed and additional variants have been suggested but their full-length nature has yet to be determined. [provided by RefSeq, Jul 2008] (NCBI Entrez Gene Database, 56146)

Link: http://www.ncbi.nlm.nih.gov/gene/56146
Set type: interacting protein
Association: protein-protein associations from low-throughput or high-throughput protein-protein interaction data
Measurement: association by data aggregation

Genes (23):
CRK CSNK2A1 CSNK2A2 CSNK2B CTNND1 CTNND2 DDX21 DHX15 DIDO1 EGFR ERBB2 ERBB3 ERBB4 FER FYN HNRNPM HNRNPU HP1BP3 NCSTN NFIA PTPN1 SNU13 SRC
